nuclear RNA-directed RNA polymerase complex
Canis lupus familiaris, Gene Ontology annotations

A complex required for RNAi mediated heterochromatin assembly. In S. pombe this contains RNA-directed RNA polymerase, a putative helicase and a protein containing a pap25 associated domain.

Identifier: GO:0031380
Synonyms: RDRC
Parent terms: is a RNA-directed RNA polymerase complex; is a nuclear protein-containing complex
Aspect: cellular component
Evidence codes: IBA biological aspect of ancestor; IEA electronic annotation

Genes annotated directly (1):
- ZNFX1 (zinc finger NFX1-type containing 1): part of, IBA; IEA
